Organism: Macaca mulatta
Source: Gene Ontology annotations
Aspect: biological process
Evidence codes: IBA biological aspect of ancestor; IEA electronic annotation

Genes annotated directly (3):
- GFRAL (GDNF family receptor alpha like): involved in, IEA
- GDF15 (growth differentiation factor 15): involved in, IBA; IEA
- RET (ret proto-oncogene): involved in, IEA

GO term: GDF15-GFRAL signaling pathway
The series of molecular signals initiated by GDF15 binding to GFRAL coreceptor, triggering RET autophosphorylation and activation, in response to stress.
Identifier: GO:0160144
Parent terms: is a cellular response to stress; is a glial cell-derived neurotrophic factor receptor signaling pathway
